GO term: cellular response to cold
Species: Xenopus tropicalis
Database: Gene Ontology annotations
Description: Any process that results in a change in state or activity of a cell (in terms of movement, secretion, enzyme production, gene expression, etc.) as a result of a cold stimulus, a temperature stimulus below the optimal temperature for that organism.
Identifier: GO:0070417
Synonyms: cellular response to cold stress
Parent terms: is a response to cold; is a cellular response to stress
Aspect: biological process
Evidence codes: ISS sequence or structural similarity

Genes annotated directly (1):
- foxo1 (forkhead box O1): acts upstream of or within, ISS PMID:22510882
